Organism: Drosophila melanogaster
Source: Gene Ontology annotations
Aspect: biological process
Evidence codes: IGI genetic interaction; IMP mutant phenotype; NAS non-traceable author statement

Genes annotated directly (7):
- wac (wee Augmin): involved in, IMP PMID:23785300
- SRPK (SR Protein Kinase): involved in, IMP PMID:22854045
- wisp (wispy): involved in, IMP PMID:10747060
- Incenp (Inner centromere protein): involved in, IMP PMID:18755775
- sub (subito): involved in, IGI with wac PMID:30087124
- ncd (non-claret disjunctional): involved in, NAS PMID:14635256
- Grip71 (Grip71): involved in, IGI with sub PMID:30087124

Further genes annotated to more specific terms (8):
Cks30A, gammaTub37C, Grip128, Grip75, Klp10A, mud, nod, polo

GO term: spindle assembly involved in female meiosis
The aggregation, arrangement and bonding together of a set of components to form the spindle during a meiotic cell cycle in females. An example of this is found in Drosophila melanogaster.
Identifier: GO:0007056
Parent terms: is a meiotic spindle assembly; part of female meiotic nuclear division
Child terms with annotated genes: spindle assembly involved in female meiosis I (5); spindle assembly involved in female meiosis II (4)
